GO term: Swi5-Sfr1 complex
Species: Gallus gallus
Database: Gene Ontology annotations
Description: A conserved DNA recombinase mediator complex that contains two Swi5 monomers and one Sfr1 monomer in Schizosaccharomyces, or orthologs thereof (e.g. Sae3p and Mei5p in Saccharomyces).
Identifier: GO:0032798
Synonyms: Sae3-Mei5 complex
Parent terms: is a DNA recombinase mediator complex; is a nuclear protein-containing complex; part of nuclear chromosome; part of chromatin
Aspect: cellular component
Evidence codes: IBA biological aspect of ancestor; IEA electronic annotation; ISS sequence or structural similarity

Genes annotated directly (2):
- SFR1 (SWI5 dependent homologous recombination repair protein 1): part of, IEA; IBA; ISS
- A0A8V1AF36: part of, IBA; IEA
